Phenotype: Macroscopic hematuria
Species: Homo sapiens
Database: Human Phenotype Ontology gene annotations
Description: Hematuria that is visible upon inspection of the urine.
Identifier: HP:0012587
Synonyms: Bloody urine; Gross hematuria
Parent terms: is a Hematuria

Genes with this phenotype in their diseases (24):
- GP9 (glycoprotein IX platelet): Bernard-Soulier syndrome (ORPHA:274, occasional)
- CD81 (CD81 molecule): immunodeficiency, common variable, 6 (OMIM:613496, 1/1)
- F8 (coagulation factor VIII): Severe hemophilia A (ORPHA:169802, occasional)
- GP1BB (glycoprotein Ib platelet subunit beta): Bernard-Soulier syndrome (ORPHA:274, occasional)
- BRCA2 (BRCA2 DNA repair associated): Nephroblastoma (ORPHA:654, frequent)
- COL4A5 (collagen type IV alpha 5 chain): X-linked Alport syndrome (ORPHA:88917, frequent)
- APRT (adenine phosphoribosyltransferase): Adenine phosphoribosyltransferase deficiency (ORPHA:976, occasional)
- POU6F2 (POU class 6 homeobox 2): Nephroblastoma (ORPHA:654, frequent)
- GPC3 (glypican 3): Nephroblastoma (ORPHA:654, frequent)
- CTR9 (CTR9 component of Paf1/RNA polymerase II complex): Nephroblastoma (ORPHA:654, frequent)
- COL4A4 (collagen type IV alpha 4 chain): Autosomal dominant Alport syndrome (ORPHA:88918, occasional)
- DIS3L2 (DIS3 like 3'-5' exoribonuclease 2): Nephroblastoma (ORPHA:654, frequent)
- ITGA2B (integrin subunit alpha 2b): Glanzmann thrombasthenia (ORPHA:849, occasional)
- ITGB3 (integrin subunit beta 3): Glanzmann thrombasthenia (ORPHA:849, occasional)
- REST (RE1 silencing transcription factor): Nephroblastoma (ORPHA:654, frequent)
- TRIP13 (thyroid hormone receptor interactor 13): Nephroblastoma (ORPHA:654, frequent)
- COL6A1 (collagen type VI alpha 1 chain): Bethlem myopathy 1A (OMIM:158810, 1/1)
- HPRT1 (hypoxanthine phosphoribosyltransferase 1): Hypoxanthine guanine phosphoribosyltransferase partial deficiency (ORPHA:79233, occasional)
- GP1BA (glycoprotein Ib platelet subunit alpha): Bernard-Soulier syndrome (ORPHA:274, occasional)
- CLDN16 (claudin 16): renal hypomagnesemia 3 (OMIM:248250, 4/5)
- H19 (H19 imprinted maternally expressed transcript): Nephroblastoma (ORPHA:654, frequent)
- COL4A3 (collagen type IV alpha 3 chain): Autosomal dominant Alport syndrome (ORPHA:88918, occasional)
- TRIM28 (tripartite motif containing 28): Nephroblastoma (ORPHA:654, frequent)
- WT1 (WT1 transcription factor): Nephroblastoma (ORPHA:654, frequent)
